Organism: Mus musculus
Source: TransmiR v3, ChIP-seq

Level 1: binding at a predicted promoter (2):
- mmu-mir-101c
- mmu-mir-6236

Transcription factor: Phc2 (polyhomeotic 2)
